GOBP_REGULATION_OF_STEROID_HORMONE_BIOSYNTHETIC_PROCESS
Homo sapiens, MSigDB 2026.2.Hs, GO biological process

regulation of steroid hormone biosynthetic process

Exact source: GO:0090030

Members (14):
- POR (cytochrome p450 oxidoreductase)
- MC2R (melanocortin 2 receptor)
- CLCN2 (chloride voltage-gated channel 2)
- DGKQ (diacylglycerol kinase theta)
- BMP5 (bone morphogenetic protein 5)
- NR5A2 (nuclear receptor subfamily 5 group A member 2)
- POMC (proopiomelanocortin)
- BMP6 (bone morphogenetic protein 6)
- REST (RE1 silencing transcription factor)
- DAB2 (DAB adaptor protein 2)
- BMP2 (bone morphogenetic protein 2)
- H6PD (hexose-6-phosphate dehydrogenase/glucose 1-dehydrogenase)
- WNT4 (Wnt family member 4)
- DKK3 (dickkopf Wnt signaling pathway inhibitor 3)
